methylenetetrahydrofolate reductase (NADPH) activity
Canis lupus familiaris, Gene Ontology annotations

Catalysis of the reaction: (6S)-5-methyl-5,6,7,8-tetrahydrofolate + NADP+ = (6R)-5,10-methylene-5,6,7,8-tetrahydrofolate + NADPH + H+.

Identifier: GO:0106313
Parent terms: is a methylenetetrahydrofolate reductase [NAD(P)H] activity
Aspect: molecular function
Evidence codes: IEA electronic annotation

Genes annotated directly (1):
- MTHFR (methylenetetrahydrofolate reductase): enables, IEA
